Organism: Homo sapiens
Source: Enrichr library BioPlex 2017
Set type: proteins that physically interact with the named protein or belong to its complex
Resource: http://bioplex.hms.harvard.edu/

Genes (11):
ATP2B2 CHSY3 CSGALNACT2 DCN HLA-DPA1 KCNA10 PEX19 PLAUR PTCH1 SCGB2A2 SLC39A12

Gene list: CHSY1
